# Coccidioidomycosis

Organism: Homo sapiens
Source: Enrichr library Rare Diseases AutoRIF Gene Lists
Set type: genes associated with a disease
Resource: https://amp.pharm.mssm.edu/geneshot/

Genes (113):
POLE, MRC1, PALM, DCC, CYP11B1, ITCH, CD19, CPS1, IL17C, STAT1, CD86, CD69, OPTN, TNN, FOXP3, BID, CYP51A1, IFNGR1, PTH, LORICRIN, IFNG, CD28, CCS, CTLA4, LAT,
TDH, GALE, TLR2, DMD, ABO, CHAD, CD40, MIP, PIP, CD14, IL12RB1, C5, BAX, POMC, KY, SP2, NGF, TNF, AGER, RAG2, MYD88, RORC, BAD, APCS, CCR7,
CD80, IL10, NOS2, UBC, CYBB, PREP, CBS, BCR, LPA, CD4, CARD9, CYP3A4, KIT, KIN, CAST, IDE, IL1R1, ANG, TG, SHBG, MIF, ACE, CALCA, CRP, NODAL,
MARCO, TLR4, SRI, CPM, NOTO, STAT3, MBP, ADA, CLEC7A, HLA-DRB1, ERAS, GPI, CD79A, CFP, TF, CD44, COIL, MSN, MARS1, MAL, POR, CYP3A5, RHO, LUM, HIF1A,
CCL2, CHIA, HP, C3, CD5, PTHLH, CTNS, ARC, MSC, SPN, NIN, ASL, PML
